Curated Gene Ontology annotations of one organism
Evidence codes: ISS sequence or structural similarity

sialate O-acetylesterase activity (molecular function, GO:0001681)
- HE (Hemagglutinin-esterase): enables, ISS

Organism: Porcine hemagglutinating encephalomyelitis virus (strain IAF-404)
